GO term: eye pigmentation
Species: Homo sapiens
Database: Gene Ontology annotations
Description: Establishment of a pattern of pigment in the eye of an organism.
Identifier: GO:0048069
Parent terms: is a developmental pigmentation
Child terms with annotated genes: eye pigment metabolic process (2)
Aspect: biological process
Evidence codes: IEA electronic annotation; IMP mutant phenotype

Genes annotated directly (1):
- ATP6AP2 (ATPase H+ transporting accessory protein 2): involved in, IMP PMID:20093472

Genes annotated directly: involved in, IEA (7):
- BLOC1S6 (biogenesis of lysosomal organelles complex 1 subunit 6)
- DCT (dopachrome tautomerase)
- HPS3 (HPS3 biogenesis of lysosomal organelles complex 2 subunit 1)
- MITF (melanocyte inducing transcription factor)
- RAB38 (RAB38, member RAS oncogene family)
- TYR (tyrosinase)
- TYRP1 (tyrosinase related protein 1)

Further genes annotated to more specific terms (1):
GPR143
